GO term: amphid sensory organ development
Species: Caenorhabditis elegans
Database: Gene Ontology annotations
Description: The progression of the amphid sensory organ over time, from its formation to the mature structure. Amphid sensory organs are the sensory organs of nematodes.
Identifier: GO:0003386
Parent terms: is a sensory organ development
Child terms with annotated genes: neuron differentiation involved in amphid sensory organ development (6); glial cell differentiation involved in amphid sensory organ development (1)
Aspect: biological process
Evidence codes: IMP mutant phenotype

Genes annotated directly (2):
- alr-1 (Homeobox ARX homolog alr-1): involved in, IMP PMID:16055504
- rab-28 (Ras-related protein Rab-28): involved in, IMP PMID:27930654

Further genes annotated to more specific terms (7):
- mls-2 (Homeobox protein mls-2)
- grdn-1 (Girdin homolog)
- lin-32 (Protein lin-32)
- dex-1 (Dendrite extension defective protein 1)
- cog-1 (Homeobox domain-containing protein)
- die-1 (C2H2-type domain-containing protein)
- dyf-7 (Protein dyf-7)
